Set: GOBP_INSULIN_RECEPTOR_RECYCLING
Species: Mus musculus
Database: MSigDB 2026.2.Mm, GO biological process
Description: insulin receptor recycling
Exact source: GO:0038020

Members (16):
Atp6v1c1, Atp6v1d, Atp6v0a2, Atp6v1f, Ptpn1, Sorl1, Atp6v0e, Atp6v1h, Ptpn2, Atp6v1g1, Atp6v1a, Atp6v0d1, Ide, Atp6v0c, Atp6v0b, Ctsd
